Organism: Homo sapiens
Source: LncTarD

Positively regulated targets (1):
- IGF2 (insulin like growth factor 2): Gastric cancer, cell invasion(+);cell migration(+); PMID 31957827

Regulator (lncRNA or gene): CP (ceruloplasmin)
